Organism: Homo sapiens
Source: Probes & Drugs

Targets (5):
- DRD2 (dopamine receptor D2): cellular pActivity 7.68
- KCNH2 (potassium voltage-gated channel subfamily H member 2): cellular pActivity 6.21
- HTR2A (5-hydroxytryptamine receptor 2A): cellular pActivity 10.05
- ADRA1A (adrenoceptor alpha 1A): cellular pActivity 8.56
- HTR1A (5-hydroxytryptamine receptor 1A): biochemical pActivity 8.7

Compound: PD092198
